# (R)-carnitine transmembrane transporter activity

Organism: Xenopus tropicalis
Source: Gene Ontology annotations
Aspect: molecular function
Evidence codes: IBA biological aspect of ancestor

Enables the transfer of (R)-carnitine from one side of a membrane to the other.

Genes annotated directly (2):
- slc6a14.2 (solute carrier family 6 member 14, gene 2): enables, IBA
- slc6a14 (solute carrier family 6 member 14, gene 1): enables, IBA

Identifier: GO:1901235
Parent terms: is a carnitine transmembrane transporter activity
